Set: Adrenocortical Carcinoma
Species: Homo sapiens
Database: Harmonizome dataset DisGeNET Gene-Disease Associations
Description: An adrenal cortex cancer that forms in the outer layer of tissue of the adrenal gland and that has_material_basis_in abnormally proliferating cells derives_from epithelial cells. (Human Disease Ontology, DOID_3948)
Link: https://www.disgenet.org/browser/0/1/0/C0206686
Set type: disease
Association: gene-disease associations curated from genetic association studies
Measurement: genetic association by data aggregation from genome-wide association and other genetic association studies

Genes (262):
ABCB1 ABCC2 ABCG2 ACACA ACAT1 ACOT7 ACTBL2 ACTG1 ACTG2 ADM AGT AGTR1 AHSA1 AIMP2 AIP AKR1B1 AKR1C3 AKT1 ALB ANGPT1 APC AR ARMC5 ATF3 ATM
ATP1A1 ATP2B3 ATR AXIN1 AXIN2 BAP1 BCL9 BMP2 BMP5 BMS1 BRAF BRCA2 CACNA1H CASP3 CCND1 CD22 CD274 CDK4 CDK6 CDKN1A CDKN1B CDKN1C CDKN2A CDKN2B CDKN2C
CDKN3 CHGA CHST3 CITED2 CORO7 CP CPA1 CRK CRYGD CTNNB1 CXCL10 CXCL8 CXCR4 CYP11A1 CYP11B1 CYP11B2 CYP17A1 CYP19A1 CYP2A6 CYP2B6 CYP2S1 CYP2W1 CYP4B1 CYP4F2 DAXX
DCUN1D1 DHCR24 DIABLO DICER1 DKK3 DLK1 E2F1 EDN1 EGF EGFR ELAVL2 ENO2 ENPEP ENPP3 EPHB2 ERCC1 ESR1 ESR2 ESRRA EZH2 FATE1 FGF19 FGFR1 FGFR2 FH
FHL5 FN1 FOLH1 FOXM1 FSCN1 GATA3 GATA4 GATA6 GDE1 GEMIN2 GFAP GHRHR GHSR GIPR GLB1 GNAS GRAP2 H3-3A HLA-DRB1 HOXC4 HRAS HSD17B4 HSP90AA1 HSPA5 HTR7
IFNB1 IGF1 IGF1R IGF2 IGF2R IGFBP2 IL4R INHA IRS1 JAG1 JDP2 KCNJ5 KCNQ1 KLHL1 KRAS KRT5 LDLR LEP LGR6 LHCGR LIN28A MAP2K6 MAP3K1 MAPK1 MAPK14
MAS1 MATR3 MC2R MCM3 MDH2 MED12 MED27 MELK MEN1 MET MRAP2 MSH2 MT3 MTOR MUTYH NAGLU NBAS NCOA1 NDRG4 NES NGF NHERF2 NLRP3 NNT NOTCH1
NPW NR0B1 NR4A2 NR5A1 NRAS PCLAF PCNA PCSK9 PDCD1LG2 PDE11A PELP1 PGR PIK3CA PLCB3 PMPCA POLDIP2 POMC POTEM PPARG PRKACA PRKAR1A PTK7 PTTG1 RARRES2 RASSF1
RASSF7 RB1 REN RMDN1 RMDN2 RMDN3 RNF19A RNF31 RRM1 SCAF11 SCARB1 SCN7A SCP2 SDHB SDHD SERPINA3 SF1 SGK1 SH3KBP1 SIRT6 SLC12A7 SLC25A1 SMAD4 SNAI1 SOAT1
SPARC SPHK1 SPP1 SST STAR STAT3 STAT5A STAT5B STK11 STMN1 SULT2A1 SYBU SYCE1L SYP TARBP2 TBC1D9 TBX2 TCF21 TERT TFE3 TGFBR2 THBS1 TM7SF2 TNF TOP2A
TP53 TWIST1 TYMS UTS2 VAV2 VIM VIP VSNL1 XIAP ZEB2 ZNF410 ZNRF3
